MP_ABSENT_VESTIBULAR_HAIR_CELLS
Mus musculus, MSigDB 2026.2.Mm, Mammalian Phenotype Ontology

absence of the sensory epithelial cells of the maculae and cristae of the membranous labyrinth of the inner ear which are normally in synaptic contact with the vestibular nerve

Exact source: MP:0004325

Members (7):
- Sox2 (SRY (sex determining region Y)-box 2)
- Atp2b2 (ATPase, Ca++ transporting, plasma membrane 2)
- Lama2 (laminin, alpha 2)
- Atoh1 (atonal bHLH transcription factor 1)
- Tmprss3 (transmembrane protease, serine 3)
- Pou4f3 (POU domain, class 4, transcription factor 3)
- Kcnq1 (potassium voltage-gated channel, subfamily Q, member 1)
